Nicotiana benthamiana: curated Gene Ontology annotations
Source: UniProt-GOA
Evidence codes: IDA direct assay; IEP expression pattern; IMP mutant phenotype; IPI physical interaction; ISS sequence or structural similarity

chloroplast envelope (cellular component, GO:0009941)
- CPP1 (Protein CHAPERONE-LIKE PROTEIN OF POR1, chloroplastic): located in, IDA PMID:24151298

cytoplasm (cellular component, GO:0005737)
- DSE1 (Protein DECREASED SIZE EXCLUSION LIMIT 1): located in, ISS
- PMM (Phosphomannomutase): located in, ISS
- TAP46 (PP2A regulatory subunit TAP46): located in, IDA PMID:21216945

nucleus (cellular component, GO:0005634)
- MIP1 (MIP1.1a): part of, IDA PMID:24098120
- VIP2 (Probable NOT transcription complex subunit VIP2): located in, ISS
- DSE1: located in, ISS
- TAP46: located in, IDA PMID:21216945

plasma membrane (cellular component, GO:0005886)
- EIR (EPD1-interacting receptor-like cytoplasmic serine/threonine-protein kinase): located in, ISS

plasmodesma (cellular component, GO:0009506)
- rbcS (Ribulose bisphosphate carboxylase small subunit, chloroplastic): located in, IDA PMID:23148080

plastid thylakoid membrane (cellular component, GO:0055035)
- CPP1: located in, IDA PMID:24151298

viral replication complex (cellular component, GO:0019034)
- rbcS: located in, IDA PMID:23148080

DNA damage response (biological process, GO:0006974)
- DSE1: involved in, ISS

DNA integration (biological process, GO:0015074)
- VIP2: involved in, IMP PMID:17496122

RNAi-mediated antiviral immunity against RNA virus (biological process, GO:0051214)
- Q2LFC4 (AGO1-1): involved in, IMP PMID:24889238
- Q2LFC3 (AGO1-2): involved in, IMP PMID:24889238

TOR signaling (biological process, GO:0031929)
- TAP46: involved in, IMP PMID:21216945

chloroplast organization (biological process, GO:0009658)
- CPP1: involved in, IMP PMID:24151298

de-etiolation (biological process, GO:0009704)
- CPP1: involved in, IMP PMID:24151298

defense response by callose deposition in cell wall (biological process, GO:0052544)
- SEC5C (Exocyst complex component SEC5C): acts upstream of or within, IMP PMID:26336092
- SEC5D (Exocyst complex component SEC5D): acts upstream of or within, IMP PMID:26336092
- SEC5B (Exocyst complex component SEC5B): acts upstream of or within, IMP PMID:26336092
- SEC5A (Exocyst complex component SEC5A): acts upstream of or within, IMP PMID:26336092

defense response to bacterium (biological process, GO:0042742)
- SEC5C: involved in, IMP PMID:26336092
- SEC5D: involved in, IMP PMID:26336092
- SEC5B: involved in, IMP PMID:26336092
- SEC5A: involved in, IMP PMID:26336092

defense response to fungus (biological process, GO:0050832)
- EIR: involved in, IMP PMID:39488762

defense response to oomycetes (biological process, GO:0002229)
- SEC5C: acts upstream of or within positive effect, IMP PMID:26336092
- SEC5D: acts upstream of or within positive effect, IMP PMID:26336092
- SEC5B: acts upstream of or within positive effect, IMP PMID:26336092
- SEC5A: acts upstream of or within positive effect, IMP PMID:26336092

detection of molecule of fungal origin (biological process, GO:0032491)
- EIR: involved in, IEP PMID:39488762

negative regulation of cell division (biological process, GO:0051782)
- RBR1 (Retinoblastoma-related protein 1): involved in, IMP PMID:15807779

pathogen-associated molecular pattern receptor signaling pathway (biological process, GO:0140426)
- SEC5C: acts upstream of or within, IMP PMID:26336092
- SEC5D: acts upstream of or within, IMP PMID:26336092
- SEC5B: acts upstream of or within, IMP PMID:26336092
- SEC5A: acts upstream of or within, IMP PMID:26336092

plant ovule development (biological process, GO:0048481)
- DSE1: involved in, ISS

plasmodesma organization (biological process, GO:0009663)
- DSE1: involved in, ISS

plasmodesmata-mediated intercellular transport (biological process, GO:0010497)
- DSE1: involved in, IMP PMID:22411811

pollen development (biological process, GO:0009555)
- DSE1: involved in, ISS

protein folding (biological process, GO:0006457)
- CPP1: involved in, IDA PMID:24151298

protein secretion (biological process, GO:0009306)
- SEC5C: involved in, IMP PMID:26336092
- SEC5D: involved in, IMP PMID:26336092
- SEC5B: involved in, IMP PMID:26336092
- SEC5A: involved in, IMP PMID:26336092

regulation of DNA endoreduplication (biological process, GO:0032875)
- RBR1: involved in, IMP PMID:15807779

regulation of DNA repair (biological process, GO:0006282)
- DSE1: involved in, ISS

regulation of DNA-templated transcription (biological process, GO:0006355)
- VIP2: involved in, ISS

regulation of cell cycle (biological process, GO:0051726)
- DSE1: involved in, ISS

response to aluminum ion (biological process, GO:0010044)
- DSE1: involved in, ISS

response to molecule of fungal origin (biological process, GO:0002238)
- EIR: involved in, IEP PMID:39488762

siRNA-mediated gene silencing by inhibition of translation (biological process, GO:0070549)
- Q2LFC4: involved in, IMP (part of RNAi-mediated antiviral immunity against RNA virus; has input UniProtKB:P25247) PMID:24889238
- Q2LFC3: involved in, IMP (part of RNAi-mediated antiviral immunity against RNA virus; has input UniProtKB:P25247) PMID:24889238

transport of virus in host, cell to cell (biological process, GO:0046740)
- PVIP (OBERON-like protein): involved in, ISS PMID:14963126
- B0CN61 (Myosin XI-K): involved in, IMP PMID:22046131
- B0CN59 (Myosin XI-2): involved in, IMP PMID:22046131
- B0CN60 (Myosin XI-F): involved in, IMP PMID:22046131

vesicle cargo loading (biological process, GO:0035459)
- SEC5C: involved in, IMP PMID:26336092
- SEC5D: involved in, IMP PMID:26336092
- SEC5B: involved in, IMP PMID:26336092
- SEC5A: involved in, IMP PMID:26336092

protein binding (molecular function, GO:0005515)
- VIP2: enables, IPI with UniProtKB:P0A3W8 PMID:17496122
- EIR: enables, IPI with UniProtKB:G2WWH6 (happens during detection of fungus) PMID:39488762
- NRIP1 (Rhodanese domain-containing protein): enables, IPI with UniProtKB:P03586-PRO_0000041163 (occurs in nucleus; occurs in chloroplast; occurs in cytoplasm) PMID:18267075; enables, IPI with UniProtKB:Q40392 (occurs in nucleus; occurs in chloroplast; occurs in cytoplasm) PMID:18267075
- ROQ1 (Disease resistance protein Roq1): enables, IPI with UniProtKB:Q5QA88 PMID:33273074
- rbcS: enables, IPI with UniProtKB:P69513 PMID:23148080
- CITRX2 (Thioredoxin-like protein CITRX2, chloroplastic): enables, IPI with UniProtKB:Q84QD9 PMID:16831430
- Q6UJX6 (Histidine kinase/HSP90-like ATPase domain-containing protein): enables, IPI with UniProtKB:Q71BG9 PMID:29692788

protein folding chaperone (molecular function, GO:0044183)
- CPP1: enables, IDA PMID:24151298
